Fusarium fujikuroi: curated Gene Ontology annotations
Source: UniProt-GOA
Evidence codes: IMP mutant phenotype; ISS sequence or structural similarity

15-cis-phytoene synthase activity (molecular function, GO:0046905)
- carRA (Bifunctional lycopene cyclase/phytoene synthase): enables, IMP PMID:12172798

lycopene beta cyclase activity (molecular function, GO:0045436)
- carRA: enables, IMP PMID:12172798

phytoene dehydrogenase activity (molecular function, GO:0016166)
- carB (Phytoene desaturase): enables, IMP PMID:12172798

carotene biosynthetic process (biological process, GO:0016120)
- carRA: involved in, IMP PMID:12172798
- carB: involved in, IMP PMID:12172798

cytoplasm (cellular component, GO:0005737)
- cipC (Virulence factor cipC): located in, ISS
